ZNF18 (zinc finger protein 18)
Homo sapiens, ChEA3 tissue library, colon

Content: genes co-expressed with the factor in samples of this tissue

Co-expressed genes (300):
DHRS12, FAM86C2P, TRBV5-4, TRAV13-1, TMIGD3, TRIM39, RP11-433O3.1, AQP7P4, TRBV5-5, RPL18AP16, RP11-114F3.2, CTB-47B11.1, SLC7A10, RPS20P24, CTAGE13P, AC104978.1, HMGN2P23, CTD-2315A10.1, RP11-4M23.4, H2AC2P, AC013404.1, AC008427.2, RP11-83M16.1, EIF1P2, RP11-123J14.1,
RP11-328J14.2, CD24P4, RP1-169I5.4, CYCSP39, AC007016.3, EEF1GP7, RP4-612C19.1, RP4-631H13.5, CTD-2302E22.1, TPT1P14, CTD-3214H19.12, BRIX1P1, RP11-371E8.2, RP5-1097F14.1, RPL31P50, RP11-339A11.1, RP11-96J19.1, RP1-107N3.2, PRR13P7, RP11-61F5.1, RP11-157L10.1, RP11-188I24.1, AC073135.2, RPS6P7, RPL7AP38,
RPS4XP23, DSTNP4, RP11-44N12.4, SLC25A5P9, HIGD1AP14, RP11-10F11.2, RPSAP32, AC004069.1, CTC-559E9.9, TPRKBP1, H2AZP5, COX6CP16, CYCSP1, CYCSP4, RPL7P22, RP11-444B24.2, BDP1P, TUBAP4, CTC-209L16.1, RP11-407P15.2, KRT17P8, BUD31P2, RBMXP1, RPS7P6, PPIAP21,
GDI2P1, TRAV17, RP11-655B23.1, RP11-752P2.2, RP13-383K5.4, ATF4P3, HLA-T, AC069154.4, HMGN2P32, ZNF679, RP4-785G19.2, RP11-305L7.5, RP5-1107A17.2, RPS4XP20, IGLV7-35, P2RY4, LRIT2, PSMA2P2, RP1-228P16.7, LAMTOR5P1, SDR16C6P, NME2P1, PRSS3P1, RPL36P16, HNRNPA1P57,
HNRNPA1P45, RPS15AP5, HNRNPA1P20, RP11-126F18.2, RP11-618I10.4, NDUFB4P12, C9orf78, RP11-85G20.1, RP11-496H15.2, TECRP2, DSTNP5, TVP23CP2, RPS27AP1, RPL36AP51, AC107983.4, AC007386.3, AC096775.2, RPL31P61, TIMM17BP1, KRTAP4-1, RP11-7G12.1, CTAGE1, RP11-71H17.1, PHB1P3, CTD-2235C13.1,
RP11-63P12.2, RPL23AP16, THYN1, HMGCL, H2AZP3, SEC13P1, RPL6P25, SELENOWP1, RP1-273G13.2, RP11-621K7.1, TMEM222, HMGN2P24, RP11-347C18.1, RPL23AP24, CTD-2267D19.4, AP000354.2, RP11-173A6.2, RP11-79E3.1, GATB, FAM86B2, RPL21P6, SDHDP2, AC005017.2, RPL37P2, RP11-30K9.7,
RPS27P15, RPS18P1, RPL34P1, U40455.1, AC079922.2, RP11-193H5.7, RP5-1147A1.1, PPIHP1, RP11-190G13.4, ZBTB48, RP11-416L21.2, RP11-690D19.1, B9D2, GAPDHP33, RPL23AP49, BCAS2P2, HMGN2P31, LDHAP5, SPAG7, RP11-114F3.5, CCDC61, RP11-438L7.3, RPL23AP85, RP11-342F17.1, GAPDHP24,
RPS15AP17, GABRR1, SRPK3, RPL29P22, RPL5P35, AC104076.2, RPL30P14, RPL23AP22, RABGGTA, NAP1L1P3, HNRNPA1P74, RP11-766H1.1, RP11-118D22.3, PEF1, PRDX3P2, HARBI1, AC243756.1, CTD-3131K8.1, RP11-402J6.3, VDAC3P1, RPL7P57, NDUFB10P1, DBF4P1, AC013429.4, RPL12P17,
RPS15AP40, RP11-480N24.4, AP000721.4, RPL23AP78, RPS27P20, RP11-162A23.5, RP4-570O12.2, PKD2L1, RP11-159H22.1, RPL36AP21, RPL7P17, RSPH1, CTD-2515H24.1, RP11-545M17.3, RP11-546B8.1, COX6CP10, STK16, DPP3P2, HNRNPA1P19, RPL21P119, RPLP2P1, RPL23AP28, RP11-713C19.2, RP11-57C13.5, HNRNPA1P34,
RPL7P54, SNRPCP4, RP13-926M18.1, UROD, RP11-6C10.1, COA3, GPR21, RP11-291L19.1, RPL35AP31, RPS8P10, AK2P2, GS1-21A4.2, WASHC3, RPL21P28, PRDX1P1, RPL23AP35, ELP4, MYL6P1, TUBB8B, RPL23AP17, SNRPD2P1, H2AZP1, RP11-545M17.2, RP11-44N17.1, RP11-165N19.2,
PEBP1P2, AL590762.6, NDUFB4P2, FARS2, IFITM9P, ATP5MFP6, SNRPEP2, RPS3P7, PPIAL4F, RTN3P1, CFL1P7, RP1-22N22.1, RP11-337C18.4, FTLP5, RP3-323B6.1, RPL17P2, RP11-613F7.1, PKP4P1, MTHFSD, SGF29, RPS18P6, ATP5MC1P5, HNRNPCP4, DYRK4, PPIAP2,
RPL6P2, RP11-24H1.1, RPL21P8, RP11-465N4.2, PPIAP19, GSTP1P1, TPM3P8, RP11-641A6.5, RBM34, AC115617.2, AC021016.7, RPL5P27, RP11-137N23.1, IGHV3OR16-11, AC008155.1, FTH1P1, RP11-261C10.7, RP3-469D22.1, ANO7L1, UQCRC2P1, KRT18P51, SLC25A6P2, RP11-573G6.2, NPM1P30, RP11-333E13.2
